KIAA1712
Homo sapiens, Enrichr library BioPlex 2017

Set type: proteins that physically interact with the named protein or belong to its complex
Resource: http://bioplex.hms.harvard.edu/

Genes (16):
- RGS3 (regulator of G protein signaling 3)
- SNX32 (sorting nexin 32)
- RASSF8 (Ras association domain family member 8)
- IKZF5 (IKAROS family zinc finger 5)
- IFT81 (intraflagellar transport 81)
- CCDC89 (coiled-coil domain containing 89)
- TPTE2 (transmembrane phosphoinositide 3-phosphatase and tensin homolog 2)
- ABI2 (abl interactor 2)
- FAM167A (family with sequence similarity 167 member A)
- NELL1 (neural EGFL like 1)
- CORO1A (coronin 1A)
- NELL2 (neural EGFL like 2)
- SPPL2B (signal peptide peptidase like 2B)
- GGA1 (golgi associated, gamma adaptin ear containing, ARF binding protein 1)
- CEP85 (centrosomal protein 85)
- BFSP2 (beaded filament structural protein 2)
